# Alisertib

Organism: Homo sapiens
Source: DSigDB
Evidence: kinase inhibitor profiling, Roche panel

Targets (2):
- AURKA (aurora kinase A): Ki 0.501187 nM
- AURKB (aurora kinase B): Ki 3.16228 nM
